# Acinar cell, Lacrimal gland

Organism: Mus musculus
Source: CellMarker 2.0
Tissue: Lacrimal gland
Condition: normal

Marker genes (2):
- Lyz1 (lysozyme 1): experiment (PMID 33730555)
- Sox10 (SRY (sex determining region Y)-box 10): experiment (PMID 33730555)

Cell Ontology: CL:0000622
Papers: Exploring the human lacrimal gland using organoids and single-cell sequencing. Cell stem cell 2021 (PMID 33730555)
